# SG in medial temporal-occipital cortex

Organism: Homo sapiens
Source: Harmonizome dataset Allen Brain Atlas Prenatal Human Brain Tissue Gene Expression Profiles
Set type: tissue
Association: gene-tissue associations by differential expression of gene across tissues
Measurement: gene expression by microarray

High expression (1641):
KDM1B, GFOD3P, NOBOX, CRACD, C2CD4A, CGB2, GABRR3, FAM222B, DPT, MSLNL, KRTAP5-11, FAM53A, OR4X1, SLC39A5, LOC100190986, ZNF683, GUCY2F, ADAM6, GDF3, ARHGEF38, HOXA11, TSR2, ZNF284, ACTN4, BTBD8,
IRF8, SLC17A3, APPBP2, ZNF586, CYSLTR2, TBC1D10C, TGFB3, ANP32AP1, IL17C, ESF1, IBA57, C3orf85, IGIP, HMGN5, TTTY13, CASS4, IZUMO1R, TMEM51-AS1, VN1R10P, ACKR4, RGPD8, HNRNPH3, CRIPTO3, FAM220A, PIK3R2,
LOC732272, ANKRD13C-DT, PAQR6, RPL7, BMS1, PSMC3IP, RNF139, YTHDC1, CYP1B1, ANP32A, KLHL29, ANP32D, DNAJB3P, OVCH2, OSM, FBXO11, H4C7, PTPRCAP, HBBP1, LOC493754, RAB5C, SH3BGRL, ALPL, ZNF138, TCEANC2,
ZNF431, CA5A, NXT1, TGOLN2, USP43, SMTN, FAM120AOS, RCL1, BPIFA1, PECAM1, CDK11B, CCDC174, CA1, ZNF326, HNRNPA3P1, ANP32CP, TRIM41, DNAJC8, C1QTNF7, CTNND1, TCEAL5, NAT16, RBM22, ALAD, QTRT2,
RUNX1-IT1, YY1AP1, CNNM1, PTPN11, TRIM42, LOC642943, NANOGP1, STEAP4, MS4A14, CES1, MS4A13, DLEU2, OR52N5, IL2RB, DUOX2, SUFU, OR8A1, FBXW4P1, SRSF2, LCNL1, SBK1, NFKBIB, FAM180A, ABCG8, PM20D1,
NSRP1, UBP1, SLC29A4P1, ARL14, ATG10, RAI14, ADAMTS7P3, SLC39A9, HERPUD2, PCOTH, ZNF273, TRANK1, RRN3, POF1B, VWDE, FAM107A, ANP32E, PURA, C16orf96, PPP6C, LUC7L2, SLCO6A1, SAP18, OR7A17, MTERF4,
PDZRN3, DCPH1, TRAK2, SCGB3A1, RETREG3, RNASE7, UGT2B11, CMTM2, GPAT2, SCML2, ARHGEF35, CYSLTR1, POM121L1P, PSMA7, LENG9, NUCLEOLIN, RASSF10, UCMA, FOXD4, SLAMF9, SLC7A5, LOC338620, DNASE1L2, CLECL1, MARCO,
NLK, WAS, PRLHR, MYO1G, HOXD9, TEX36-AS1, C2CD4B, SLC2A9, YME1L1, SERPINB4, PDZK1, PNN, TMEM71, MYH6, CCL8, NPCDR1, LTB, FRAT1, TPM4, IL22RA2, GOLGA2P11, OR10G7, PLGLB2, DPPA3P2, UGT2A1,
CLDN7, UGT2B17, ZNF324, ATXN7L3B, OR5D14, PNRC1, LPAR6, MYOM1, TNRC6A, LOC441728, ZNHIT6, ZNF99, ZNF676, KRTAP19-1, EEF1AKMT3, ABCC13, CD34, TBC1D4, PYROXD2, MAX, MTRES1, RNF20, TMEM150A, LOC100289230, CLEC14A,
KIF1C, LBH, KRTAP19-2, SEPTIN7P2, DYNC1LI2, UGT2B28, ATP7B, C22orf46P, ZNF813, MSGN1, TARM1, CTAG1B, APOBEC3G, IL7R, LOC100131294, SHLD1, IL6R, FIGLA, TMEM14EP, IL17B, HOXC5, EBF2, KERA, SLC25A24, HSPC081,
GDF15, ATP8B4, FLJ45079, C17orf107, RPL17, GPIHBP1, ZNF550, GATA6, FBXW4, OR5H1, ADAMTSL1, CCDC59, ZNF708, DIPK2B, TMEM200C, CD52, ARID3C, C1orf115, ARHGAP11B, PHOSPHO1, FAT1, MIOX, SEBOX, GJC3, SLC2A7,
IFI44L, TBX2, H2AC1, SLC24A1, PODXL, POGZ, PRTG, WDR43, RFPL4B, DNMT3L, OR6K6, OR10G8, DUSP21, GOLGA6L1, ZSCAN9, THAP9, G6PC1, KREMEN2, COL15A1, GAB2, SYVN1, IFNAR2, RNF222, OR8J3, SPI1,
STAG3L1, SNAP29, PAIP2B, STX7, SAA1, ITIH3, IGF2, PI4KAP2, ITK, TRIM10, MYOC, CARMN, APOBEC3F, ADAM8, KDR, GOLGA6L2, LOC653602, CRLF3, EML3, TWIST1, ZNF14, ALG10B, TMEM88, RAB13, WT1-AS,
DMRTC2, RASIP1, CARNMT1, ZSCAN20, LLPH, ALDH1A1, FGR, TWIST2, SMCHD1, CRIPTO, TBX3, TAAR2, H3C12, SAA2, PRR15L, GPR146, ZNF529, RABGAP1L, ALPG, C11orf21, WNK4, CNBP, DDX20, H4C12, PXN,
COL13A1, ZNF264, IFT54, ATF6B, HTR6, MRPS22, ALDH1L2, METTL22, RASA3, TMEM179, TMEM214, ARRDC4, SRSF3, ARHGAP28, NUDT13, KIAA1210, TTTY7, DIO2, XAF1, ZNF709, PLLP, CENPB, BMS1P2, CXCL2, ATP1A1-AS1,
PAGE2, TCEAL3, HNRNPA3, CD93, ANGEL2, TMEM273, PPBP, FCER1A, TNFRSF8, METTL25, PHF20, FOXO4, OR10A4, ANP32BP1, LOC100134173, CDK11A, KLHDC7A, ROR1, ITGA11, TSR1, EMP1, LGALS2, SLC2A1, ZNF680, ZNF561,
CARD6, EDN1, S1PR4, TGM2, TAPT1-AS1, SPATA31J1, LOC100128108, ARHGEF5, LHFPL7, ST6GALNAC1, EIF5B, ZNF260, USP49, TRPM5, TDRG1, CHD7, VAMP5, LMX1A, RPRD2, CRLF2, NXF3, YY2, DDX46, OR8G2P, OR2AG2,
SMARCD1, BBS5, LYVE1, ZNF100, FGD2, LOC100132147, H2BW2, H4C11, SLC9A9, LIME1, LOC440895, EIF3A, PCDHGC3, NXPH4, GZMA, ZNF56P, SREK1, ERVW-1, TP63, ITM2A, LOC100506282, NAA15, CRHR2, ACTL9, ACVRL1,
RREB1, ENPP6, TPT1P13, ATF3, NCR3, FCN3, FGD6, ADRA2C, SMIM19, ZDHHC3, PF4V1, CASP10, ANP32B, CDC26, ASPN, ABCG2, DUSP1, APLNR, USP24, BMP5, SCARF1, IMPG2, GXYLT1, OR56A5, H4C6,
PARL, SLC52A3, ELMO3, UGT2B7, NUDT16, MIMS1, CASP4, GOLGA6L5P, PAX7, CD3G, FOXL2, RPL23AP64, PAGE2B, MYOZ3, SPANXB1, BEND3P3, RNF144B, C20orf181, GTF2H1, F11, CLEC4E, TMEM132C, MUC6, SYT8, CCRL2,
SERPIND1, NHLRC3, SPATA46, SLC45A3, TCEAL6, CDR1, ERRFI1, LY75, MS4A6E, HERPUD1, ESYT2, ZDHHC19, ANHX, ANP32A-IT1, ATF2, FMOD, CTHRC1, GIMAP8, OR10C1, LVRN, IL11RA, TNS3, LINC00926, CLUHP3, PCDHGB3,
RPS27, SNTB2, HIC1, PPARA, SMARCD2, GPX1, ZNF227, SUCO, TBC1D28, ATP5MC2, LIPT1, AHSP, LONRF3, TP53INP2, KBTBD13, ASIP, PDP2, SLPI, EPB42, KLF12, ACRBP, ZNF430, BCL11B, FAM107B, GABPB2,
SHROOM1, LOC284912, ODAD4, HIGD1B, SLC35F6, ZNF28, ASAP1-IT1, ABCA4, POLR1F, LAMA1, HNF4A, PPP1R3C, EHF, CCL19, LOC100131479, FAM162B, ZNF44, CCDC9B, MYO1B, LRRC32, ADRA1A, TDRD1, H3-4, PCBP1-AS1, SLC30A7,
HIRIP3, APIP, F13A1, OGN, CD28, GDF11, ANKFY1, TMEM258, ADAMTS12, CASP5, CSNK2A3, EGFL8, PRSS53, CREB3L2, ECSCR, SLC22A31, TSPAN8, TUT7, CEMIP2, RPL8, SAMD4A, GPRC5A, SRPX2, FHOD1, SLC6A13,
NBPF22P, GPATCH4, TMEM37, C16orf89, MACC1, GTSF1, MPHOSPH9, EDN3, FLI1, RAB2B, LUM, RPL17P50, KRTAP10-3, IL3RA, ZNF606, ZNF727, C9orf85, RCSD1, VCF1, HEMGN, ADAM33, ORMDL3, MIRLET7BHG, VPS37D, KLK8,
ETV3, CLEC3B, ADAD2, MAN1A1, ROBO4, LSR, SNRPB2, RBM4B, LIAS, TARP, CCR3, CAVIN2, TEDAR, FOXC1, DCAF12, MGP, CXCL12, WHAMM, CEBPD, TMEM254, SPDL1, CDA, VAMP8, CBLB, ZNF733P,
TNFSF10, TM4SF1, ADGRF1, ADGRF5, SLC39A8, PGK2, TPBG, PLEKHG7, ZNF519, ERCC4, CRTAP, RPL27A, LILRB5, AVPR1A, ITIH5, GMFG, PPBPP2, EDN2, PZP, FOSB, FGL1, ITIH2, IFI27, CEP128, FLVCR2,
CRTC3, MUSTN1, KRT80, ACTG2, RDH5, IER3IP1, BATF, PET100, RASGRP3, LOC220729, SESN3, SRGN, MYL2, TRIM44, GGT8P, PKN1, YAE1, HBM, AIMP1, ZNF43, CYP1A2, NKAPL, ADI1, STK10, IZUMO2,
ZBTB37, FBN1, CNDP1, H2AC6, BMP2, XYLT2, RAC2, OR2T2, COL18A1, NKG7, FLJ25758, PTMA, ADAMTSL4, MYCT1, TYRO3, ANK1, PHF7, SYNPO2L, RNF187, REG1CP, LPAR1, HHEX, FKBP7, ADRB1, TBX15,
VNN2, C9orf163, C7, SLC30A5, GIMAP5, CYP4F2, SLCO2B1, OR8H2, CD163, WDCP, TRABD2B, LEMD2, SPATA1, CAPN11, GRHL3, RNASE1, DAPK1, OMD, MS4A6A, BCL2L12, PTPRB, PURB, TRIM31, LILRB1, PKD1,
MRC1, GATA4, IL27, GGTLC1, SF3B6, ZNF701, MSR1, H3C13, IFNL3, QRFPR, SLC4A1, TULP3, GIMAP1, KRTAP9-2, C20orf96, SPACDR, MS4A4A, CETP, GALR2, TMA7, PXDN, TENT5C, SLC25A45, ZNF92, APOBEC3C,
C9orf43, IFITM1, FAM110C, AGPAT4-IT1, VPS37B, CCDC68, H3C6, ZCCHC8, SULT1E1, LGALS9, SLC1A7, C11orf86, RBP2, FGF1, ICAM2, PEX10, ZNF880, COX4I2, CD226, RNF215, ARSL, SRGAP2, PPY2P, C20orf144, SPTY2D1,
USP54, TBX18, ZNF587, UTP11, PGA3, ABCA11P, GALNT5, CDC42EP1, SLAIN2, ADH1A, MAML1, AOC3, DAB2, PKD2L2, ALAS2, SP100, MXI1, TPT1, OR14A16, LEPR, ORAI1, PRND, ACSL5, JPX, ASB9,
ZNF223, ADGRA2, NHERF2, LOC643085, IFITM3, ESM1, CYP4F12, FABP4, COL3A1, ZBTB12, SUPT4H1, ADGRD2, TPRKB, NAIF1, MYLK3, VEGFD, SMAD6, FAM78A, S100A4, SLC6A9, ACTRT1, PROSER2, HEYL, ZNF429, KDM7A,
MTSS1, RNMT, STARD8, H2BC8, CALCRL, SIRPB1, ACKR2, LRRC37A6P, ALDH1A3, CD248, LYL1, DEFB115, KRT1, ANKAR, IAPP, LINC00470, ZNF225, CRX, CCN5, AADACL3, ANKRD50, ATP6AP1L, FNBP1L, PCDHB18P, RTL1,
GARIN1B, ALG10, C1orf54, H3C11, OLFM4, ZNF595, TFPI2, TNP1, SLC13A4, SYNGAP1, MED30, GNG11, URI1, PPP1R14A, SIDT1, TNFRSF1A, TMEM164, MTERF1, CCL2, EIF4EBP2, KTN1-AS1, FLJ37201, LMBRD2, TRIM26, CKMT2,
RPL3L, FEM1B, CATSPER2, ZNF583, MGC34800, NRROS, GLB1, TNFSF13B, APOL2, HSPA12B, DCUN1D4, PCOLCE, GPER1, PCDHGA7, CD3D, SERPINA3, ZSWIM9, NXPH2, SOX2-OT, GKN1, GOLGA8J, CBY2, TINAGL1, TEX38, CCNT1,
USH2A, ZNF566, MYO7A, EGFLAM, CCN4, GBP4, CALML6, ARL4C, LCE2A, ZG16B, SERTAD3, ROR2, PROCR, FOXD3, FLT1, LOC729305, GFRAL, PPCDC, UACA, HEXIM1, EMCN, TMC3, MYL3, ADCY10, HBB,
UTS2R, CRB3, NTMT2, LOC414300, OVOL3, ITGB7, IFITM5, HBE1, DDR2, EME2, CLDN5, ZSCAN21, PLA1A, CTSK, HBS1L, LINC00689, FUT4, MSX1, OR2M3, CXCL17, COL1A1, CSNK2A1, CELA2B, SLC38A5, FPGT,
SLC6A20, SLC22A7, ARSH, SERINC5, ZNF736, CPED1, TXK, PAPLN, C22orf39, DAGLB, RIN3, HBA1, ABCA9, LENG8, H3C7, TMEM40, EML4, UTS2B, SLAMF7, DAPP1, ZEB1, KANK4, TBCEL, FRMD6, ARHGAP11A,
KCNRG, NFYB, TUBB2B, RHBDF2, RPS4Y2, BCL6B, COLEC12, IK, CGAS, H4C14, PLA2G1B, TNFAIP8, CPN1, LAMB1, MSMB, SECTM1, INPP5D, COL21A1, H2AB2, SPMIP3, PLAC8L1, GPX7, ZNF304, SBF1P1, TOR1AIP2,
SFTPA1, H2AC11, ESAM, LINC02249, H2BC14, SULT1B1, APOL3, CSN3, AGR2, KLK14, NDUFB4, DCUN1D3, MGC27382, APOH, SKAP1, RANBP10, OLFML3, LOC646050, BEND5, OR2C1, KRTAP20-3, H3Y1, ATG7, VASP, EPAS1,
LOC51145, MYMK, ZSCAN26, EIF1AD, GARIN2, ZNF805, SIN3A, FGF9, HPGD, SPANXA2-OT1, ZNF555, XCR1, NIBAN1, ATP10A, C1S, PHF6, MYL10, TMEM184C, EGR1, BLNK, TMEM204, GEMIN5, PCDHGA9, WWOX, CISD2,
OLFML1, SH3PXD2A, ACKR3, CCDC183, RBBP9, NOSTRIN, H2AC15, OPN1LW, PLAC9, ZBTB44, IFITM2, SHE, MAF, FGFR1OP2, CD36, MTR, SERTAD4, ZNF83, GUSB, ZNF479, MRGPRF, ZNF667, FAM124B, RPL11, CASP8,
CFL2, BMP10, ALPK3, SAMD10, ZNF444, MRPL32, GPCPD1, HCP5, MRGPRX4, SEPTIN7, CD2AP, CT45A1, MPP1, S100A8, LRRC8B, SUMO4, EGR2, ZNF962P, ERP27, KLHL41, TOR4A, CD86, ZNF484, RNF181, KMT2D,
LINC00619, CYYR1, ATAD1, PLEK2, COPZ2, PPARD, FOXF1, GNGT1, ZNF208, EFNA1, FKBP10, RALB, SLC22A6, GYPA, TXNDC15, SCARA5, FAM168B, MR1, DNAJC14, L1TD1, CRKL, NID2, FFAR4, ABCA1, ALDH1A2,
TAB2, TNFSF15, GANAB, ZNF337, HDAC7, CYP3A43, NELFA, NHLRC4, KRTAP17-1, PLAGL2, LOC100288560, IL12B, MASP2, H2BC12, NANOS1, FAM90A27P, PRM3, B3GALT1, RLN1, LAMA2, FCGRT, FGF4, OTOF, CNEP1R1, KCNK6,
PGM5, EMILIN2, CLEC1B, CELA1, DSP, NAT8B, OAS1, ZEB2, DRD3, ZNF841, ZNF22-AS1, PTGDR, SLC5A8, ATP4A, RPS23, SYNJ2BP, CCT8L2, TMEM278, RAB42, PPP1R11, TRIM63, DCDC2B, GOLGB1, SPINK4, GIMAP2,
LOC643387, SGCA, PCDHGA3, FANK1, HFE, SPEM2, UTF1, SOX7, IFNA4, OTUD1, APOBR, ZNF702P, COL11A2, ARSI, SALL4, GAB3, ARHGAP9, GOLGA6L9, SLF2, CHCHD7, TRIM52, H2AJ, ESRRA, RGSL1, TEK,
TCEAL4, BLVRB, ZNF66, SLC6A3, GADD45B, PDCL3P4, YOD1, ADAM7, CFAP73, HBZ, AFP, SLC33A1, AHNAK, OR5K3, SYNPO, OR1L3, IFNAR1, GIMAP7, H2AC12, SOST, MAPKBP1, PDE4DIP, MFAP1, PDE3A, MYO5C,
H1-1, CEMIP, POLR2K, PARD6G, EEF1A1P32, B3GAT1-DT, SMIM3, WNT3A, PIN4, TNFRSF14, SPAST, ATP8B1, ZNF319, HNRNPM, GOLGA2P3Y, PTGDS, CAV3, KRT71, ANXA13, ZNF784, BST2, FAM110D, HTATSF1, LOXL2, DLC1,
DDX19A, SLC5A3, CCR7, CHRNA10, NAP1L6P, LOC653513, RPL9, TMEM213, ACTA2, LIMS1, EEF2K, OR11H12, LANCL3, CBX2, ADAP2, DCAF8L2, SAFB, UNC5B, OR2A12, TMEM81, SMAGP, RSPO1, ERG, EVA1B, XPO4,
SERBP1, CRYBA4, SACK1A, DEFB132, MAS1, LCE2D, ISG20, HBA2, TIPARP, LAMC1, TAF15, ZNF600, NAT2, LAMC3, NRBF2, DEPDC4, NLRP1, FREM1, PDZK1IP1, JUNB, DDX18, PRB3, PGF, IL34, H3C10,
SIX1, MAGEB4, ZNF283, KIR2DL1, P4HA3, C8A, ATOSA, ACP3, ABHD14B, ADCY4, BMP6, ZNF493, ANKRD28, ALDH3B1, CDKN2AIP, KRTAP1-4, RBPMS2, ZNF714, NOD2, PLA2R1, F2RL3, JUN, PLCG2, CNN2, FOS,
LOC389199, FFAR2, VWF, DORIP1, H2BC10, PCDHB12, MRPL22, ZNF737, ARHGAP4, TMEM236, ZNF761, WBP2NL, PAGE5, SSR3, TMEM92, DEFB1, DRAM2, FGD3, PIP5K1P1, DCP1A, NPC1L1, OR2F1, GPR20, CCDC126, MS4A1,
TAMALIN, SCGB2A2, LINC02875, ZNF776, ITGBL1, ZNF614, KCNK5, CHAF1A, C15orf62, SLC25A44, MECOM, CFAP410, TAGLN, TMIGD1, GPHA2, KAZALD1, OR51G1, LOC646903, HM13, GAS2, DENND3, EFCC1, TMEM209, LRRC15, SPEM1,
GMCL2, BTNL8, ZNF436-AS1, ZNF675, ZNF84, TAS2R60, LOC100131943, CTDSPL, RBP1, OR6W1P, PRR21, CAVIN1, IL12RB1, MIA2, SLC16A5, RHOQP3, RNA28S5, ARHGEF37, TAOK1, ACOT11, SEC61A1, TTTY14, ENPP7, TMC8, AFAP1L1,
TMEM45B, MEOX1, ZNF492, CRABP2, IP6K3, TSLP, SLC67A1-AS, TTC22, KCNMB3, AVIL, AP1S2, ID3, BAK1, PERM1, ZNF22, RIPOR2, RIOK2, XPO7, WFIKKN2, UBIAD1, PRSS21, LY6H, SSC5D, PRR25, NEK1,
ZNF496, ST6GALNAC3, ZNF730, KRABD4, GIMAP6, HMCN1, TRAPPC3L, DRAM1, CDC14A, CFI, MBTPS1, AMH, TREML2, MXRA5, SUPT20H, BCL7C, FAM219A, RNF43, COL5A1, TMEM123, VCX3A, SLC8B1, KLHL6, LOC341378, BPNT1,
NOP14, RAB2A, CLSPN, B3GALT5-AS1, LINC00670, PLCL1, RPL31P11, PLBD1, THAP1, OXER1, PTPRR, SCLT1, LTBP2, TMEM245, TRAPPC2, ZNF281, TTLL5, NDUFS5P2, ZNF618, LINC00917, ZNF626, PPP1R3G, PCBP1, TMEM35B, SYT2,
USP46-DT, SELE, SLC25A37, MPHOSPH6, POTEF, YES1, GIMAP4, SP8, INSM2, RNGTT, KCNS3, METAP2, DEK, WWC2-AS2, KIAA2013, ANGPT2, H2BC9, ZNF141, SDR16C6P, NTN5, METTL27, RIGI, RIPPLY1, PLEKHF1, PLA2G4A,
NDUFB11, SIGLEC11, NFKBIA, PLRG1, MAK16, ATG12, UTRN, LOC441454, REN, CAV1, H2AC20, CD48, SQOR, RPL26L1, DKFZP434A062, MYO3B, ZDHHC20, DYNLT2, TRIM34, CMKLR1, ADH1C, ZFP36, KRTAP20-1, IRAK3, KRTAP10-9,
STYXL2, STON1, ENOSF1, COL7A1, ERAP1, HMGB4, ERI2, SAMD13, HDAC10, RHD, MOSPD1, HES7, ZBTB48, RPF2, NLRP6, RGN, MYOF, COL12A1, LINC01530, PABPC4L, RBMY1A3P, LDLRAP1, TRIP4, PLAC8, HERC2P4,
OR10G9, EDC3, PGPEP1, EVI5, RPS9, EMG1, PPIC, TLR5, TCF23, VSIG2, EYS, POM121L9P, RETN, MYLK, IER2, KCNK7, COL26A1, PEX11G, RNF180, FGF17, MAB21L4, SLC6A18, OR1A2, NCR1, CHRD,
CYP4F8, DUSP6, NEK8, GLYCTK, NPPA, CD96, SERPINH1, SLC41A1, WASH7P, RAB38, WHRN, MIX23, ZCCHC10, THAP6, PTCH1, CD2, SYK, ARHGAP45, ZNF844, ZNF611, SOX17, P2RX2, TNFRSF18, SLC49A3, ZNF358,
CCM2L, STMP1, RELN, ZSWIM5, SPDYC, SNHG7, PLA2G4D, LINC00304, RPS25, LILRB2, ZNF681, ZNF285, OR9Q2, SLC8A1, TRABD2A, LINC00661
